# dopamine beta-monooxygenase activity

Organism: Xenopus tropicalis
Source: Gene Ontology annotations
Aspect: molecular function
Evidence codes: IBA biological aspect of ancestor; IEA electronic annotation

Catalysis of the reaction: L-ascorbate + dopamine + O2 = (R)-noradrenaline + dehydroascorbate + H2O.

Genes annotated directly (3):
- moxd1 (monooxygenase, DBH-like 1): enables, IEA
- moxd2 (monooxygenase, DBH-like 2): enables, IEA
- dbh (dopamine beta-hydroxylase (dopamine beta-monooxygenase)): enables, IEA; IBA

Identifier: GO:0004500
Synonyms: dopamine b-hydroxylase activity
Parent terms: is a oxidoreductase activity, acting on paired donors, with incorporation or reduction of molecular oxygen, reduced ascorbate as one donor, and incorporation of one atom of oxygen
